Organism: Homo sapiens
Source: Enrichr library Rare Diseases GeneRIF ARCHS4 Predictions
Set type: genes associated with a disease
Resource: https://www.ncbi.nlm.nih.gov/gene/about-generif

Genes (200):
ABTB2, ACOD1, ACSL1, ADGRE2, ADORA2A, ADPRH, AMPD3, APOL6, ARHGAP31, BATF2, BCL2A1, BCL3, C1QA, C1QC, C3AR1, CAPG, CASP5, CCL3, CCL3L3, CCR1, CCR5, CCRL2, CD163, CD274, CD40,
CD68, CD80, CDKN1A, CEBPB, CLCF1, CLEC4E, CLEC5A, CMPK2, COXFA4L3, CREG1, CTSB, CTSL, CTSZ, CXCL10, CXCL11, CXCL3, CXCL8, CYP1B1, DDX60L, DHX58, DRAM1, DTX3L, DUSP5, EHD1, EMILIN2,
EPSTI1, FCER1G, FCGRT, FFAR3, FLVCR2, FNIP2, FOLR2, FOSL2, FTL, GADD45B, GBP1, GBP2, GBP4, GM2A, GPR132, GPR84, GRAMD1A, GRN, HCK, HELZ2, HERC6, ICAM1, IER3, IFI30, IFI35,
IFI44, IFI6, IFIH1, IFIT1, IFIT2, IFIT3, IFNB1, IFNGR2, IL10, IL10RA, IL15RA, IL1B, IL1RN, IL27, IL6, IRAK2, IRF7, ISG20, KMO, KYNU, LACTB, LAP3, LGMN, LILRB1, LILRB2,
LILRB4, LILRB5, LITAF, MAN2B1, MAPKAPK2, METRNL, MGAT1, MMP19, MMP9, MOB3C, MSC, MX1, MX2, N4BP1, NCF2, NEURL3, NFKB1, NFKB2, NFKBIE, NINJ1, NIPAL4, OAS1, OAS2, OAS3, OASL,
OGFR, OPTN, OSCAR, PARP10, PARP12, PARP14, PDCD1LG2, PFKFB3, PIK3AP1, PIK3R5, PILRA, PIM3, PLA2G7, PLAUR, PLEKHO1, PML, PSAP, PTGS2, PTPN1, RAB7B, RASL11A, RELB, RIGI, RIPK1, RNASE1,
RNF144B, RNF19B, RNF213, RSAD2, SAMD9, SBNO2, SERPINB2, SIGLEC1, SIGLEC9, SIRPA, SLAMF1, SLAMF7, SLC15A3, SLC2A6, SLC43A2, SLFN5, SOCS1, SOCS3, SOD2, SP100, SPHK1, SPSB1, SQOR, SRC, STAT2,
STX11, TAP1, TICAM1, TLR2, TMEM106A, TNF, TNFAIP2, TNFAIP8, TNFRSF1B, TNFSF9, TNIP1, TNIP3, TOM1, TRAF1, TRIM22, TRIM25, TRIP10, TYMP, UNC93B1, USP12, USP18, VSIG4, WI2-1896O14.1, ZC3H12A, ZNFX1

Gene set: Infectious myocarditis
